Phenotype: abnormal forelimb bud morphology
Species: Mus musculus
Database: Mouse Genome Informatics, Mammalian Phenotype annotations of single-gene genotypes
Description: any structural anomaly of the limb bud that develops into a forelimb (usually the arm or front limb in mammalian species)
Identifier: MP:0013164
Synonyms: abnormal anterior limb bud morphology
Parent terms: is a abnormal limb bud morphology
Child terms with annotated genes: absent forelimb buds (3); small forelimb buds (6)

Genes whose perturbation gives this phenotype (7):
- Hand2 (heart and neural crest derivatives expressed 2): Hand2<tm1Dsr>/Hand2<tm1Dsr> PMID:10804186
- Osr1 (odd-skipped related transcription factor 1): Osr1<tm2.1Jian>/Osr1<tm2.1Jian> PMID:21462293
- Rdh10 (retinol dehydrogenase 10 (all-trans)): Rdh10<trex>/Rdh10<trex> PMID:17473173
- Sp8 (trans-acting transcription factor 8): Sp8<tm1Aman>/Sp8<tm1Aman> PMID:14597661
- T (brachyury, T-box transcription factor T): T/T
- Vcl (vinculin): Vcl<tm1Eda>/Vcl<tm1Eda> PMID:9486805
- Vegfa (vascular endothelial growth factor A): Vegfa<tm1Gne>/Vegfa<+> PMID:8602242

Further genes annotated to more specific terms (4):
Aldh1a2 Cpox Mecom Tmem132a
